Organism: Rattus norvegicus
Source: miEAA, GO Annotations indirect mature

microRNAs (14):
- rno-miR-124-3p
- rno-miR-125b-5p
- rno-miR-132-3p
- rno-miR-181a-5p
- rno-miR-190a-5p
- rno-miR-212-3p
- rno-miR-218a-5p
- rno-miR-221-5p
- rno-miR-27b-3p
- rno-miR-29a-3p
- rno-miR-29b-3p
- rno-miR-29c-3p
- rno-miR-30e-5p
- rno-miR-335

microRNA set: positive regulation of GTPase activity (GO:0043547)
